detection of chemical stimulus involved in sensory perception of pain
Macaca mulatta, Gene Ontology annotations

The series of events involved in the perception of pain in which a chemical stimulus is received and converted into a molecular signal.

Identifier: GO:0050968
Synonyms: perception of pain, detection of chemical stimulus; perception of pain, sensory detection of chemical stimulus; perception of pain, sensory transduction of chemical stimulus; sensory detection of chemical stimulus during perception of pain; sensory transduction of chemical stimulus during perception of pain
Parent terms: is a detection of chemical stimulus involved in sensory perception; part of sensory perception of pain
Aspect: biological process
Evidence codes: IBA biological aspect of ancestor

Genes annotated directly (1):
- TRPA1 (transient receptor potential cation channel subfamily A member 1): involved in, IBA
